Organism: Homo sapiens
Source: ChEA3 tissue library, prostate
Content: genes co-expressed with the factor in samples of this tissue

Co-expressed genes (300):
SMIM26, DNAAF19, MRPL46, TMEM258, SUGT1P1, RP11-195F19.5, AC010547.9, SPINK13, ANG, TEN1, DBH, CSNK1A1P1, OVCA2, LIAT1, PLA2G15, EIF2B2, MYL6, MMP12, PRPH, DUS2, ATG101, MDP1, FXYD6-FXYD2, PIP4P2, CCM2L,
SMAD1, ARSL, OBI1, PARP16, ANOS2P, RP11-23J9.7, CELF6, SLC25A51, POLR1H, OR2A20P, TRPV2, SYNJ2BP-COX16, ST6GALNAC6, FGF7, HPD, UCHL3, HDX, E2F4, DMBT1, PCBP2, PPP1R35, MNAT1, FADD, MRPS31P4, PTCHD3P1,
RP11-104G3.2, CUTC, RPS4XP16, CATSPERZ, MED27, FAM86FP, RP11-27I1.4, FAM187A, ZNF222, ZNF57, ARHGEF25, SMURF2P1, INCA1, CHURC1-FNTB, C3orf38, FBP2, RP11-214K3.25, KIZ, PSME1, UBE2Q2P16, KRT8P47, ZNF77, RP11-81A22.5, SMIM2, TBX20,
RPL13P6, RP3-461F17.3, RIOX1, AC093724.2, EMG1, SULT1A2, CTD-2547E10.6, RPSAP41, BEND3P1, IL6, TMEM265, NBDY, ZNF705EP, ULK4P1, RP11-77K12.5, TZMP1, SRA1, MIPEPP3, RP11-453E17.3, ZNF705A, REP15, APIP, SNF8, PYY2, RP11-727A23.1,
FAM86KP, RP11-145E5.5, YTHDF3, GSTM1, XPNPEP2, ACOT6, RP11-369J21.13, LA16C-306E5.2, RP11-756A22.7, GPN1, RP4-614O4.11, TMEM139, PCBP2P1, CTXN2, AP002884.2, CADM3, RP11-111F5.5, FIGNL2, AGAP2, FAM187B2P, CHST4, SPDYE12, TXNL4B, LA16C-60G3.6, RP11-65B7.2,
CHRFAM7A, NME2P1, ULK4P3, NRN1L, RP11-403F21.4, RP11-215A19.2, NUDT7, ALPP, LINC00674, RPL23AP2, GS1-600G8.4, TCP10L, CWC15, RP11-611O2.3, ULK4P2, RP11-212P7.1, ENDOU, ESRRAP2, ORC3, RP11-404P21.9, PPP1R2, CA7, OR7E101P, BCL7C, SIGLEC22P,
EEF1DP2, UBE2Q2P6, WDR25, AC010642.2, WASHC2FP, MRPL35P3, RP11-157L3.6, CCNQ, ABCB1, GAPDHS, IFNWP19, ADAM21, UGT2B7, KRT8P50, AC007228.8, BAHD1, RP11-23J9.6, BCRP7, CDRT15, SNCG, OR8T1P, RPL23AP11, RP11-340E6.1, OR6E1P, VMA12,
AP000304.12, PTP4A1P6, RP11-236F9.2, RP11-495P10.9, AC023908.1, XX-FW81066F1.2, AC073135.8, CICP6, GOLGA8M, HNRNPCP2, FLVCR2, RP11-741G21.1, CCDC33, RP11-403P17.5, CTD-2313N18.7, BMS1P21, RP5-937E21.8, CSH1, PPP1R2P1, RP11-697N18.3, NLRP3P1, GOLGA2P2Y, SPTLC1P1, AC090774.2, KRT83,
STPG4, AC025263.3, RP11-141C7.5, REG3A, GLUD1P6, RP11-382B18.5, RP11-15B24.3, RP11-586K12.13, RP11-727A23.8, ALPI, AC004381.8, PARP4P3, RP11-885B4.2, DEFB109D, DEFB131A, AC055876.1, CSH2, PGA5, RP11-192I24.1, RP11-303G3.6, DEFB109B, PFN1P3, RP11-506K19.1, RP11-536C10.20, SCAMP1,
RP11-795F19.5, RP11-481L19.3, RP1-172N19.1, AC093063.2, NR2E3, RP13-33H18.1, CTD-2285G11.1, RP11-73B2.6, TBC1D26, RP11-1221G12.2, BMS1P7, BPIFB9P, IMPA1P1, RP11-100G15.10, RP11-433C9.3, AC005779.2, WFIKKN2, IGKJ2, RP11-402G3.5, OR5BT1P, RP11-536C10.12, UBE2Q2P11, CLDN34, RP11-343C2.7, IGHE,
RIT2, ZCCHC18, SRP54-AS1, RBMY2BP, FAM74A3, RP11-402G3.3, ACKR5, RP11-605P22.1, SLC39A12, ENPP7P2, KLF17P2, NINJ2, RP13-228J13.10, RP11-182J1.14, UGT2A3, OR52V1P, S100A6, OR5E1P, EGFL6, RP11-342A23.1, GS1-124K5.8, RP11-69H7.2, SAA2-SAA4, TSSK2, FAM238A,
RP11-507K12.1, RP13-210D15.4, GUCY2C, RP11-343C2.9, TP53TG3D, RP11-407P15.1, ZNF267, IL21, NPM1P23, RP11-844P9.2, TRGV1, ZIM2, ADGRG3, CBY1, SPINK4, RAB40AL, ZCCHC12, GS1-259H13.13, RPL23AP51, PTS, VPS11, RP11-474N8.9, CCDC175, RP11-392E22.5, CAPN3

Transcription factor: ZNF410 (zinc finger protein 410)
